protein-N-terminal-glutamate acetyltransferase activity
Canis lupus familiaris, Gene Ontology annotations

Catalysis of the reaction: acetyl-CoA + N-terminal L-glutamate in peptide = CoA + N-acetyl-L-glutamate-peptide.

Identifier: GO:1990190
Synonyms: peptide-glutamate-alpha-N-acetyltransferase activity; protein-N-terminal-glutamate-alpha-N-acetyltransferase activity
Parent terms: is a protein-N-terminal amino-acid acetyltransferase activity
Aspect: molecular function
Evidence codes: IEA electronic annotation

Genes annotated directly (2):
- NAA11 (N-alpha-acetyltransferase 11, NatA catalytic subunit): enables, IEA
- RENBP (renin binding protein): enables, IEA
